MRPL15 (Homo sapiens): relations recorded in curated interaction databases

MRPL15 interacts with ABT1 (BioGRID) [PMID 33961781]; ACAD9 (BioGRID) [PMID 32877691]; ALYREF (IntAct/BioGRID) [PMID 30833792]; APOBEC3D (BioGRID) [PMID 33961781]; ATAD3A (IntAct) [PMID 22453275]; ATAD3B (IntAct) [PMID 22453275]; AUH (BioGRID) [PMID 32877691]; AURKAIP1 (IntAct/BioGRID) [PMID 29568061, 32737313]; BTRC (BioGRID) [PMID 25900982]; C1QBP (BioGRID) [PMID 32877691]; CALCOCO2 (BioGRID) [PMID 33545068]; CAND1 (BioGRID) [PMID 21145461]; CASP8 (IntAct) [PMID 34591642]; CBX6 (BioGRID) [PMID 33961781]; CCNDBP1 (IntAct/BioGRID) [PMID 21516116, 25416956, 32296183]; CDK7 (BioGRID) [PMID 36042349]; CHCHD1 (IntAct/BioGRID) [PMID 32737313, 32877691]; COPS5 (BioGRID) [PMID 21145461]; COX15 (BioGRID) [PMID 22939629]; CS (BioGRID) [PMID 32877691]; CYC1 (BioGRID) [PMID 22939629]; CYLD (BioGRID) [PMID 27591049]; DAP3 (IntAct) [PMID 32737313]; DDX28 (BioGRID) [PMID 32877691]; DLST (BioGRID) [PMID 22939629].
MRPL15 interacts with DNAJC15 (BioGRID) [PMID 33957083]; DUSP11 (BioGRID) [PMID 27432908]; ECH1 (IntAct) [PMID 29426014]; EIF3C (BioGRID) [PMID 22939629]; ELAVL1 (BioGRID) [PMID 29395067]; ENG (IntAct/BioGRID) [PMID 31540324]; ESR2 (BioGRID) [PMID 29509190]; EXD2 (BioGRID) [PMID 32877691]; FAHD1 (BioGRID) [PMID 33961781]; FAM120A (BioGRID) [PMID 33961781]; FASTKD2 (BioGRID) [PMID 32877691]; FASTKD3 (BioGRID) [PMID 32877691]; FASTKD5 (BioGRID) [PMID 32877691]; FKBP8 (BioGRID) [PMID 22939629]; GADD45GIP1 (IntAct/BioGRID) [PMID 25278503, 28892042, 32737313, 33961781]; GATD3 (BioGRID) [PMID 32877691]; GFM1 (IntAct/BioGRID) [PMID 32737313, 32877691]; GFM2 (BioGRID) [PMID 32877691]; GNL3 (BioGRID) [PMID 33961781]; GRSF1 (BioGRID) [PMID 32877691]; H1-7 (BioGRID) [PMID 33961781]; H2AC11 (BioGRID) [PMID 33961781]; H2AC13 (BioGRID) [PMID 33961781]; H2AC15 (BioGRID) [PMID 33961781]; H2AC16 (BioGRID) [PMID 33961781].
MRPL15 interacts with H2AC17 (BioGRID) [PMID 33961781]; HINT2 (BioGRID) [PMID 32877691]; HNF1A (BIND) [PMID 14988562]; HNF4A (BIND) [PMID 14988562]; HNRNPA1 (BioGRID) [PMID 25324306, 26186194]; HNRNPU (BioGRID) [PMID 33961781]; HNRNPUL2 (BioGRID) [PMID 33961781]; HSCB (BioGRID) [PMID 33957083]; IGF2BP3 (BioGRID) [PMID 33961781]; ILF3 (BioGRID) [PMID 22939629]; IMMP2L (IntAct/BioGRID) [PMID 31617661]; JUN (IntAct) [PMID 25609649]; KLF15 (IntAct/BioGRID) [PMID 35140242]; KLF4 (IntAct/BioGRID) [PMID 35140242]; LARP7 (BioGRID) [PMID 29845934]; LIN28A (IntAct/BioGRID) [PMID 33961781, 34816099]; LRPPRC (BioGRID) [PMID 32877691]; LTN1 (BioGRID) [PMID 29540532]; MAFB (BioGRID) [PMID 31822558]; MALSU1 (IntAct/BioGRID) [PMID 28892042, 33961781]; MAST1 (IntAct/BioGRID) [PMID 32707033]; MCUB (BioGRID) [PMID 32877691]; MDH2 (BioGRID) [PMID 32877691]; MEPCE (BioGRID) [PMID 29845934]; METTL15 (BioGRID) [PMID 32877691].
MRPL15 interacts with METTL17 (BioGRID) [PMID 32877691]; MGST3 (IntAct) [PMID 29568061]; MIEF1 (IntAct) [PMID 28892042]; MOV10 (BioGRID) [PMID 22658674]; MRM1 (BioGRID) [PMID 29568061]; MRPL1 (IntAct/BioGRID) [PMID 26496610]; MRPL10 (IntAct/BioGRID) [PMID 22939629, 25278503, 26344197, 28514442, 28892042, 32737313 and 1 more]; MRPL11 (IntAct/BioGRID) [PMID 22939629, 25278503, 28892042, 32737313, 32877691]; MRPL12 (IntAct/BioGRID) [PMID 22939629, 28514442, 32737313, 33961781]; MRPL13 (IntAct/BioGRID) [PMID 22939629, 24981860, 25278503, 28892042, 32737313, 33961781]; MRPL14 (IntAct/BioGRID) [PMID 22939629, 25278503, 28892042, 32737313]; MRPL16 (IntAct/BioGRID) [PMID 22939629, 25278503, 28892042, 32737313]; MRPL17 (IntAct/BioGRID) [PMID 24981860, 25278503, 28892042, 32737313]; MRPL18 (IntAct/BioGRID) [PMID 24981860, 25278503, 28892042, 33961781]; MRPL19 (IntAct/BioGRID) [PMID 22939629, 24981860, 25278503, 28892042, 32737313]; MRPL2 (IntAct/BioGRID) [PMID 25278503, 28892042, 32737313, 33961781]; MRPL20 (IntAct/BioGRID) [PMID 25278503, 26344197, 28892042, 32737313]; MRPL21 (IntAct) [PMID 25278503, 28892042, 32737313]; MRPL22 (IntAct) [PMID 25278503, 28892042]; MRPL23 (IntAct/BioGRID) [PMID 25278503, 28892042, 32737313, 33961781]; MRPL24 (IntAct) [PMID 25278503, 28892042, 32737313]; MRPL27 (IntAct/BioGRID) [PMID 24981860, 25278503, 28892042, 32737313, 33961781]; MRPL28 (IntAct/BioGRID) [PMID 25278503, 26186194, 26344197, 28514442, 28892042, 32737313 and 1 more]; MRPL3 (IntAct/BioGRID) [PMID 25278503, 26344197, 28892042, 32737313]; MRPL30 (IntAct/BioGRID) [PMID 25278503, 28892042, 32737313, 33961781].
MRPL15 interacts with MRPL32 (IntAct/BioGRID) [PMID 22939629, 25278503, 28892042, 32737313]; MRPL33 (IntAct) [PMID 25278503, 28892042, 32737313]; MRPL34 (IntAct) [PMID 25278503, 28892042, 32737313]; MRPL35 (IntAct/BioGRID) [PMID 25278503, 28514442, 28892042, 32737313, 33961781]; MRPL36 (IntAct) [PMID 25278503, 28892042, 32737313]; MRPL37 (IntAct/BioGRID) [PMID 25278503, 26186194, 28892042, 32737313, 33961781]; MRPL38 (IntAct/BioGRID) [PMID 22939629, 24981860, 25278503, 26344197, 28892042, 32737313]; MRPL39 (IntAct/BioGRID) [PMID 22939629, 24981860, 25278503, 26186194, 28514442, 28892042 and 2 more]; MRPL4 (IntAct/BioGRID) [PMID 22939629, 24981860, 25278503, 26186194, 26344197, 28514442 and 3 more]; MRPL40 (IntAct/BioGRID) [PMID 22939629, 25278503, 28892042, 32737313]; MRPL41 (IntAct/BioGRID) [PMID 25278503, 28514442, 28892042, 32737313, 33961781]; MRPL42 (IntAct/BioGRID) [PMID 25278503, 28514442, 28892042, 32737313, 33961781]; MRPL43 (IntAct/BioGRID) [PMID 24981860, 25278503, 28892042, 32737313]; MRPL44 (IntAct/BioGRID) [PMID 24981860, 25278503, 28892042, 32737313]; MRPL45 (IntAct/BioGRID) [PMID 22939629, 24981860, 25278503, 28892042, 32737313]; MRPL46 (IntAct/BioGRID) [PMID 25278503, 28892042, 32737313, 33961781]; MRPL47 (IntAct/BioGRID) [PMID 25278503, 26186194, 28514442, 28892042, 32737313, 33961781]; MRPL48 (IntAct) [PMID 25278503, 28892042, 32737313]; MRPL49 (IntAct/BioGRID) [PMID 24981860, 25278503, 28892042, 32737313]; MRPL50 (IntAct/BioGRID) [PMID 22939629, 25278503, 26496610, 28514442, 28892042, 32737313 and 1 more]; MRPL51 (IntAct/BioGRID) [PMID 25278503, 28892042, 32737313, 33961781]; MRPL52 (IntAct/BioGRID) [PMID 25278503, 28892042, 33961781]; MRPL53 (IntAct/BioGRID) [PMID 25278503, 28892042, 32737313, 33961781]; MRPL54 (IntAct) [PMID 28892042, 32737313]; MRPL55 (IntAct/BioGRID) [PMID 22939629, 28892042, 32737313].
MRPL15 interacts with MRPL57 (IntAct/BioGRID) [PMID 22939629, 25278503, 28892042, 32737313]; MRPL58 (IntAct/BioGRID) [PMID 20186120, 25278503, 28892042, 32737313, 32877691]; MRPL9 (IntAct/BioGRID) [PMID 22939629, 24981860, 25278503, 26496610, 28892042, 32737313]; MRPS10 (IntAct) [PMID 32737313]; MRPS11 (IntAct) [PMID 32737313]; MRPS12 (IntAct/BioGRID) [PMID 32737313, 32877691]; MRPS14 (IntAct) [PMID 32737313]; MRPS15 (IntAct) [PMID 32737313]; MRPS16 (IntAct) [PMID 32737313]; MRPS17 (IntAct/BioGRID) [PMID 32737313, 33961781]; MRPS18A (IntAct/BioGRID) [PMID 24981860, 25278503, 28892042, 32737313, 33961781]; MRPS18B (IntAct) [PMID 32737313]; MRPS18C (IntAct) [PMID 32737313]; MRPS2 (IntAct) [PMID 32737313]; MRPS21 (IntAct) [PMID 32737313]; MRPS22 (IntAct) [PMID 32737313]; MRPS23 (IntAct) [PMID 32737313]; MRPS24 (IntAct) [PMID 32737313]; MRPS25 (IntAct) [PMID 32737313]; MRPS26 (IntAct/BioGRID) [PMID 32737313, 32877691]; MRPS27 (IntAct) [PMID 32737313]; MRPS28 (IntAct) [PMID 32737313]; MRPS30 (IntAct/BioGRID) [PMID 25278503, 26186194, 28514442, 28892042, 32737313, 33961781]; MRPS31 (IntAct) [PMID 32737313]; MRPS33 (IntAct) [PMID 32737313].
MRPL15 interacts with MRPS34 (IntAct) [PMID 32737313]; MRPS35 (IntAct) [PMID 32737313]; MRPS5 (IntAct) [PMID 32737313]; MRPS6 (IntAct) [PMID 32737313]; MRPS7 (IntAct) [PMID 32737313]; MRPS9 (IntAct) [PMID 32737313]; MRRF (BioGRID) [PMID 32877691]; MTARC1 (BioGRID) [PMID 22939629]; MTERF3 (BioGRID) [PMID 32877691]; MTG1 (BioGRID) [PMID 32877691]; MTG2 (BioGRID) [PMID 32877691]; MTIF2 (BioGRID) [PMID 32877691]; MTIF3 (BioGRID) [PMID 32877691]; MTNAP1 (BioGRID) [PMID 32877691]; MTRES1 (BioGRID) [PMID 32877691]; MTRF1 (BioGRID) [PMID 32877691]; MTRF1L (BioGRID) [PMID 32877691]; MTRFR (BioGRID) [PMID 32877691]; MYC (BioGRID) [PMID 35013218]; MYCN (BioGRID) [PMID 35013218]; NDUFA12 (BioGRID) [PMID 22939629]; NDUFAB1 (IntAct) [PMID 28892042]; NDUFS4 (BioGRID) [PMID 22939629]; NEIL1 (BioGRID) [PMID 33961781]; NGRN (BioGRID) [PMID 32877691].
MRPL15 interacts with NOP9 (IntAct/BioGRID) [PMID 26496610]; NTRK1 (BioGRID) [PMID 25921289]; NUP42 (BioGRID) [PMID 33961781]; NXF1 (BioGRID) [PMID 22658674]; OGDH (BioGRID) [PMID 22939629]; PDK1 (IntAct/BioGRID) [PMID 29568061]; PLEKHA4 (BioGRID) [PMID 31091453]; PMPCA (BioGRID) [PMID 32877691]; PMPCB (BioGRID) [PMID 32877691]; PRKCI (IntAct/BioGRID) [PMID 31980649]; PRR3 (BioGRID) [PMID 33961781]; PRRC2A (BioGRID) [PMID 29395067]; PTCD3 (IntAct) [PMID 32737313]; RASA1 (IntAct/BioGRID) [PMID 31980649]; RBM47 (BioGRID) [PMID 33961781]; RBMS2 (BioGRID) [PMID 33961781]; RBMS3 (BioGRID) [PMID 33961781]; RC3H1 (BioGRID) [PMID 30209976]; RECQL4 (BioGRID) [PMID 29229926]; RHOG (BioGRID) [PMID 31871319]; RHOU (BioGRID) [PMID 26598620]; RPL10 (BioGRID) [PMID 33961781]; RPL13 (BioGRID) [PMID 33961781]; RPL13A (BioGRID) [PMID 33961781]; RPL17 (BioGRID) [PMID 33961781].
MRPL15 interacts with RPL19 (BioGRID) [PMID 33961781]; RPL23A (BioGRID) [PMID 26344197, 33961781]; RPL26 (BioGRID) [PMID 33961781]; RPL35 (BioGRID) [PMID 33961781]; RPL37 (BioGRID) [PMID 33961781]; RPL6 (BioGRID) [PMID 26186194, 33961781]; RPS14 (BioGRID) [PMID 26344197]; RPS2 (BioGRID) [PMID 26344197]; RPS8 (IntAct/BioGRID) [PMID 26186194, 28514442, 33961781]; RPUSD4 (BioGRID) [PMID 32877691, 33961781]; RUNDC3A (IntAct/BioGRID) [PMID 25416956]; SCFD1 (BioGRID) [PMID 22939629]; SLX4 (IntAct) [PMID 19596235]; SNIP1 (BioGRID) [PMID 30404004]; SNRNP70 (IntAct/BioGRID) [PMID 28514442, 29802200]; SNRPA (IntAct/BioGRID) [PMID 32296183]; SOX2 (BioGRID) [PMID 23667531, 34732716]; SRSF10 (BioGRID) [PMID 24981860, 34316707]; SRSF3 (BioGRID) [PMID 33961781]; SRSF4 (BioGRID) [PMID 33961781]; SRSF5 (BioGRID) [PMID 33961781]; SRSF7 (BioGRID) [PMID 33961781]; SSBP1 (IntAct/BioGRID) [PMID 22453275, 32877691]; TACO1 (BioGRID) [PMID 32877691]; TBRG4 (BioGRID) [PMID 32877691].
MRPL15 interacts with TEFM (IntAct) [PMID 21278163]; TFAM (IntAct) [PMID 22453275]; TMEM177 (BioGRID) [PMID 22939629]; TMEM192 (BioGRID) [PMID 33545068]; TMEM70 (BioGRID) [PMID 32877691]; TRA2A (BioGRID) [PMID 24981860]; TRIM67 (BioGRID) [PMID 36215168]; TRMT61B (IntAct/BioGRID) [PMID 29568061]; TRUB2 (BioGRID) [PMID 32877691]; TSFM (BioGRID) [PMID 32877691]; TUFM (BioGRID) [PMID 32877691]; U2AF2 (IntAct/BioGRID) [PMID 32296183]; UBE2O (BioGRID) [PMID 34921745, 36273042]; VWA8 (BioGRID) [PMID 32877691]; XRN2 (BioGRID) [PMID 29395067]; YBX1 (IntAct/BioGRID) [PMID 22118625, 33961781]; YBX2 (BioGRID) [PMID 33961781]; ZC3H3 (BioGRID) [PMID 33961781]; ZC3HAV1 (BioGRID) [PMID 29395067]; ZNF346 (BioGRID) [PMID 33961781]; ZNF485 (BioGRID) [PMID 33961781]; ZRANB1 (BioGRID) [PMID 35944360].
MRPL15 is in a complex with DAP3 (CORUM) [PMID 14681386]; GADD45GIP1 (IntAct) [PMID 14681455, 25838379, 26789594, 27023846]; KGD4 (CORUM) [PMID 14681386]; LACTB (CORUM) [PMID 14681386]; MRPL1 (IntAct/CORUM) [PMID 14681386, 14681455, 25838379, 26789594, 27023846]; MRPL10 (IntAct/CORUM) [PMID 14681386, 14681455, 25838379, 26789594, 27023846]; MRPL11 (IntAct/CORUM) [PMID 14681386, 14681455, 25838379, 26789594, 27023846]; MRPL12 (IntAct/CORUM) [PMID 14681386, 14681455, 25838379, 26789594, 27023846]; MRPL13 (IntAct/CORUM) [PMID 14681386, 14681455, 25838379, 26789594, 27023846]; MRPL14 (IntAct/CORUM) [PMID 14681386, 14681455, 25838379, 26789594, 27023846]; MRPL16 (IntAct/CORUM) [PMID 14681386, 14681455, 25838379, 26789594, 27023846]; MRPL17 (IntAct/CORUM) [PMID 14681386, 14681455, 25838379, 26789594, 27023846]; MRPL18 (IntAct/CORUM) [PMID 14681386, 14681455, 25838379, 26789594, 27023846]; MRPL19 (IntAct/CORUM) [PMID 14681386, 14681455, 25838379, 26789594, 27023846]; MRPL2 (IntAct/CORUM) [PMID 14681386, 14681455, 25838379, 26789594, 27023846]; MRPL20 (IntAct/CORUM) [PMID 14681386, 14681455, 25838379, 26789594, 27023846]; MRPL21 (IntAct/CORUM) [PMID 14681386, 14681455, 25838379, 26789594, 27023846]; MRPL22 (IntAct/CORUM) [PMID 14681386, 14681455, 25838379, 26789594, 27023846]; MRPL23 (IntAct/CORUM) [PMID 14681386, 14681455, 25838379, 26789594, 27023846]; MRPL24 (IntAct/CORUM) [PMID 14681386, 14681455, 25838379, 26789594, 27023846]; MRPL27 (IntAct/CORUM) [PMID 14681386, 14681455, 25838379, 26789594, 27023846]; MRPL28 (IntAct/CORUM) [PMID 14681386, 14681455, 25838379, 26789594, 27023846]; MRPL3 (IntAct/CORUM) [PMID 14681386, 14681455, 25838379, 26789594, 27023846]; MRPL30 (IntAct/CORUM) [PMID 14681386, 14681455, 25838379, 26789594, 27023846]; MRPL32 (IntAct/CORUM) [PMID 14681386, 14681455, 25838379, 26789594, 27023846].
MRPL15 is in a complex with MRPL33 (IntAct/CORUM) [PMID 14681386, 14681455, 25838379, 26789594, 27023846]; MRPL34 (IntAct/CORUM) [PMID 14681386, 14681455, 25838379, 26789594, 27023846]; MRPL35 (IntAct/CORUM) [PMID 14681386, 14681455, 25838379, 26789594, 27023846]; MRPL36 (IntAct/CORUM) [PMID 14681386, 14681455, 25838379, 26789594, 27023846]; MRPL37 (IntAct/CORUM) [PMID 14681386, 14681455, 25838379, 26789594, 27023846]; MRPL38 (IntAct/CORUM) [PMID 14681386, 14681455, 25838379, 26789594, 27023846]; MRPL39 (IntAct/CORUM) [PMID 14681386, 14681455, 25838379, 26789594, 27023846]; MRPL4 (IntAct/CORUM) [PMID 14681386, 14681455, 25838379, 26789594, 27023846]; MRPL40 (IntAct/CORUM) [PMID 14681386, 14681455, 25838379, 26789594, 27023846]; MRPL41 (IntAct/CORUM) [PMID 14681386, 14681455, 25838379, 26789594, 27023846]; MRPL42 (IntAct/CORUM) [PMID 14681386, 14681455, 25838379, 26789594, 27023846]; MRPL43 (IntAct/CORUM) [PMID 14681386, 14681455, 25838379, 26789594, 27023846]; MRPL44 (IntAct/CORUM) [PMID 14681386, 14681455, 25838379, 26789594, 27023846]; MRPL45 (IntAct/CORUM) [PMID 14681386, 14681455, 25838379, 26789594, 27023846]; MRPL46 (IntAct/CORUM) [PMID 14681386, 14681455, 25838379, 26789594, 27023846]; MRPL47 (IntAct/CORUM) [PMID 14681386, 14681455, 25838379, 26789594, 27023846]; MRPL48 (IntAct/CORUM) [PMID 14681386, 14681455, 25838379, 26789594, 27023846]; MRPL49 (IntAct/CORUM) [PMID 14681386, 14681455, 25838379, 26789594, 27023846]; MRPL50 (IntAct/CORUM) [PMID 14681386, 14681455, 25838379, 26789594, 27023846]; MRPL51 (IntAct/CORUM) [PMID 14681386, 14681455, 25838379, 26789594, 27023846]; MRPL52 (IntAct/CORUM) [PMID 14681386, 14681455, 25838379, 26789594, 27023846]; MRPL53 (IntAct/CORUM) [PMID 14681386, 14681455, 25838379, 26789594, 27023846]; MRPL54 (IntAct/CORUM) [PMID 14681386, 14681455, 25838379, 26789594, 27023846]; MRPL55 (IntAct/CORUM) [PMID 14681386, 14681455, 25838379, 26789594, 27023846]; MRPL57 (IntAct) [PMID 14681455, 25838379, 26789594, 27023846].
MRPL15 is in a complex with MRPL58 (IntAct) [PMID 14681455, 25838379, 26789594, 27023846]; MRPL9 (IntAct/CORUM) [PMID 14681386, 14681455, 25838379, 26789594, 27023846]; MRPS10 (CORUM) [PMID 14681386]; MRPS11 (CORUM) [PMID 14681386]; MRPS12 (CORUM) [PMID 14681386]; MRPS14 (CORUM) [PMID 14681386]; MRPS15 (CORUM) [PMID 14681386]; MRPS16 (CORUM) [PMID 14681386]; MRPS17 (CORUM) [PMID 14681386]; MRPS18A (IntAct/CORUM) [PMID 14681386, 14681455, 25838379, 26789594, 27023846]; MRPS18B (CORUM) [PMID 14681386]; MRPS18C (CORUM) [PMID 14681386]; MRPS2 (CORUM) [PMID 14681386]; MRPS21 (CORUM) [PMID 14681386]; MRPS22 (CORUM) [PMID 14681386]; MRPS23 (CORUM) [PMID 14681386]; MRPS24 (CORUM) [PMID 14681386]; MRPS25 (CORUM) [PMID 14681386]; MRPS26 (CORUM) [PMID 14681386]; MRPS27 (CORUM) [PMID 14681386]; MRPS28 (CORUM) [PMID 14681386]; MRPS30 (IntAct/CORUM) [PMID 14681386, 14681455, 25838379, 26789594, 27023846]; MRPS31 (CORUM) [PMID 14681386]; MRPS33 (CORUM) [PMID 14681386]; MRPS34 (CORUM) [PMID 14681386].
MRPL15 is in a complex with MRPS35 (CORUM) [PMID 14681386]; MRPS5 (CORUM) [PMID 14681386]; MRPS6 (CORUM) [PMID 14681386]; MRPS7 (CORUM) [PMID 14681386]; MRPS9 (CORUM) [PMID 14681386].